Organism: Xenopus laevis
Source: Alliance of Genome Resources disease annotations
Evidence codes: IEA electronic annotation

Associated genes (1):
- flnb.L (filamin B L homeolog): implicated via orthology, IEA based on FLNB (Hsa)

Disease: Larsen syndrome
A syndrome that is characterized by autosomal dominant inheritance of large-joint dislocations and characteristic craniofacial abnormalities.
Identifier: DOID:14764
Synonyms: dominant Larsen syndrome; Larsen syndrome, autosomal dominant; Larsen syndrome, dominant type; LRS
Parent terms: is a autosomal dominant disease; is a cleft palate; is a Joint Dislocations; is a Larsen Syndromes; is a Tooth Abnormalities; is a cleft lip
